Organism: Bos taurus
Source: Gene Ontology annotations
Aspect: biological process
Evidence codes: IEA electronic annotation

Genes annotated directly (2):
- DGKH (diacylglycerol kinase eta): involved in, IEA
- PRKCD (protein kinase C delta): involved in, IEA

GO term: phospholipase C/protein kinase C signal transduction
An intracellular signaling cassette that starts with activation of phospholipase C (PLC) activity and ends with the activation of protein kinase C (PKC). PLC produces inositol 1,4,5-trisphosphate (IP3) and diacylglycerol (DAG). IP3 regulates the opening of calcium channels in intracellular calcium store, leading to the release of calcium into the cytosol. Calcium and DAG activate protein kinase C (PKC), which in turn activates downstream effectors. This cassette is often part of the phospholipase C-activating G protein-coupled receptor signaling pathway.
Identifier: GO:0141212
Synonyms: PLC/PKC signaling; PLC/PKC/PKD signaling
Parent terms: is a intracellular signaling cassette
